microRNA set: dehydrodolichyl diphosphate synthase activity (GO:0045547)
Species: Homo sapiens
Database: miEAA, GO Annotations indirect mature

microRNAs (97):
hsa-miR-103a-3p hsa-miR-105-5p hsa-miR-107 hsa-miR-1273h-5p hsa-miR-1277-5p hsa-miR-128-3p hsa-miR-1283 hsa-miR-1297 hsa-miR-130a-3p hsa-miR-130b-3p hsa-miR-144-3p hsa-miR-149-3p hsa-miR-16-2-3p hsa-miR-195-3p hsa-miR-197-3p hsa-miR-19a-3p hsa-miR-19b-3p hsa-miR-205-3p hsa-miR-2115-3p hsa-miR-216a-3p hsa-miR-26a-5p hsa-miR-26b-5p hsa-miR-27a-3p hsa-miR-27b-3p hsa-miR-29b-3p
hsa-miR-301a-3p hsa-miR-301b-3p hsa-miR-30b-3p hsa-miR-30c-1-3p hsa-miR-30c-2-3p hsa-miR-31-3p hsa-miR-3122 hsa-miR-32-5p hsa-miR-33a-3p hsa-miR-34b-3p hsa-miR-3609 hsa-miR-3617-5p hsa-miR-3666 hsa-miR-3680-5p hsa-miR-3681-3p hsa-miR-3682-3p hsa-miR-3689a-3p hsa-miR-3689b-3p hsa-miR-3689c hsa-miR-369-3p hsa-miR-374a-5p hsa-miR-374b-5p hsa-miR-375-3p hsa-miR-3913-5p hsa-miR-4295
hsa-miR-4316 hsa-miR-4465 hsa-miR-4490 hsa-miR-450a-1-3p hsa-miR-454-3p hsa-miR-4639-3p hsa-miR-4705 hsa-miR-4710 hsa-miR-4728-5p hsa-miR-484 hsa-miR-490-3p hsa-miR-5008-5p hsa-miR-504-3p hsa-miR-513c-5p hsa-miR-514b-5p hsa-miR-518a-5p hsa-miR-527 hsa-miR-548ah-5p hsa-miR-548az-5p hsa-miR-548n hsa-miR-548t-5p hsa-miR-552-5p hsa-miR-5692b hsa-miR-5692c hsa-miR-5697
hsa-miR-580-3p hsa-miR-603 hsa-miR-6089 hsa-miR-641 hsa-miR-649 hsa-miR-651-3p hsa-miR-6513-5p hsa-miR-6779-5p hsa-miR-6780a-5p hsa-miR-6785-5p hsa-miR-6788-5p hsa-miR-6794-3p hsa-miR-6799-5p hsa-miR-6804-5p hsa-miR-6827-5p hsa-miR-6883-5p hsa-miR-7106-5p hsa-miR-7853-5p hsa-miR-8064 hsa-miR-8485 hsa-miR-877-3p hsa-miR-887-5p
